GO term: secondary heart field specification
Species: Canis lupus familiaris
Database: Gene Ontology annotations
Description: The process that results in the delineation of a specific region of the lateral mesoderm into the area which will form the majority of the mesodermal component of the right ventricle, arterial pole (outflow tract) and venous pole (inflow tract).
Identifier: GO:0003139
Synonyms: second heart field specification; SHF specification
Parent terms: is a heart field specification
Aspect: biological process
Evidence codes: IEA electronic annotation

Genes annotated directly: involved in, IEA (6):
- BMP4 (bone morphogenetic protein 4)
- FOXH1 (forkhead box H1)
- ISL1 (ISL LIM homeobox 1)
- MESP1 (mesoderm posterior bHLH transcription factor 1)
- WNT11 (Wnt family member 11)
- WNT5A (Wnt family member 5A)
